Organism: Rattus norvegicus
Source: Gene Ontology annotations
Aspect: biological process
Further genes annotated only to more specific terms: 458
Evidence codes: IEA electronic annotation; ISO sequence orthology

Genes annotated directly (1):
- Plek (pleckstrin): involved in, IEA; ISO

Genes annotated directly: involved in, IEA (4):
- Abl1 (ABL proto-oncogene 1, non-receptor tyrosine kinase)
- Abl2 (ABL proto-oncogene 2, non-receptor tyrosine kinase)
- Rab17 (RAB17, member RAS oncogene family)
- Sh3bp1 (SH3-domain binding protein 1)

GO term: plasma membrane bounded cell projection assembly
Formation of a prolongation or process extending and that is bounded by plasma membrane, e.g. a cilium, lamellipodium, or axon.
Identifier: GO:0120031
Parent terms: is a cell projection assembly; is a plasma membrane bounded cell projection organization
Child terms with annotated genes: substrate-dependent cell migration, cell extension (8); lamellipodium assembly (38); microvillus assembly (6); microspike assembly (4); pseudopodium assembly (3); bleb assembly (11); filopodium assembly (26); cilium assembly (360); podosome assembly (9); dendritic cell dendrite assembly (2); ruffle assembly (14)
